Menopause
Homo sapiens, Harmonizome dataset dbGAP Gene-Trait Associations

The last menstrual period. Permanent cessation of menses (MENSTRUATION) is usually defined after 6 to 12 months of AMENORRHEA in a woman over 45 years of age. In the United States, menopause generally occurs in women between 48 and 55 years of age. (Experimental Factor Ontology, EFO_0003922)

Set type: trait
Association: gene-trait associations curated from genetic association studies
Measurement: genetic association by data aggregation from genome-wide association and other genetic association studies

Genes (31):
- MCM8 (minichromosome maintenance 8 homologous recombination repair factor)
- TMEM150B (transmembrane protein 150B)
- UIMC1 (ubiquitin interaction motif containing 1)
- HELQ (helicase, POLQ like)
- PRIM1 (DNA primase subunit 1)
- RHBDL2 (rhomboid like 2)
- PRRC2A (proline rich coiled-coil 2A)
- ASH2L (ASH2 like, histone lysine methyltransferase complex subunit)
- TLK1 (tousled like kinase 1)
- POLG (DNA polymerase gamma, catalytic subunit)
- FNDC4 (fibronectin type III domain containing 4)
- SYCP2L (synaptonemal complex protein 2 like)
- BRSK1 (BR serine/threonine kinase 1)
- TDRD3 (tudor domain containing 3)
- SLC35F3 (solute carrier family 35 member F3)
- EXO1 (exonuclease 1)
- NLRP11 (NLR family pyrin domain containing 11)
- MIDEAS (mitotic deacetylase associated SANT domain protein)
- KPNA3 (karyopherin subunit alpha 3)
- SARDH (sarcosine dehydrogenase)
- BANP (BTG3 associated nuclear protein)
- ABCB1 (ATP binding cassette subfamily B member 1)
- AGBL1 (AGBL carboxypeptidase 1)
- ADGRA2 (adhesion G protein-coupled receptor A2)
- SLC44A4 (solute carrier family 44 member 4)
- GALNT13 (polypeptide N-acetylgalactosaminyltransferase 13)
- LRRN4 (leucine rich repeat neuronal 4)
- DYNC1H1 (dynein cytoplasmic 1 heavy chain 1)
- GNG4 (G protein subunit gamma 4)
- RNF44 (ring finger protein 44)
- THSD4 (thrombospondin type 1 domain containing 4)
